Disease: peptic esophagitis
Species: Rattus norvegicus
Database: Rat Genome Database disease ontology annotations
Description: INFLAMMATION of the ESOPHAGUS that is caused by the reflux of GASTRIC JUICE with contents of the STOMACH and DUODENUM.
Identifier: DOID:13976
Synonyms: Peptic Esophagitides; peptic reflux disease; Reflux Esophagitides; Reflux Esophagitis; reflux oesophagitis
Parent terms: is a esophagitis; is a peptic ulcer disease
Child terms with annotated genes: Esophageal Ulcer (1)
Evidence codes: IDA direct assay; IEP expression pattern; ISO sequence orthology

Genes annotated directly (15):
- Bmp4 (bone morphogenetic protein 4): IEP PMID:17570215
- Ccl5 (C-C motif chemokine ligand 5): IEP PMID:18222984
- Cldn3 (claudin 3): IEP PMID:21373849
- Cldn4 (claudin 4): IEP PMID:16143882
- Egfr (epidermal growth factor receptor): IEP PMID:11966524
- F11r (F11 receptor): treatment, IEP PMID:19478094
- Il13 (interleukin 13): IEP PMID:18222984
- Il5 (interleukin 5): IEP PMID:18222984
- Mir223 (microRNA 223): IEP PMID:28757556
- Mir29a (microRNA 29a): IEP PMID:28757556
- Psmb9 (proteasome 20S subunit beta 9): IEP PMID:23942904
- Ptges (prostaglandin E synthase): IEP PMID:16210398
- Tjp1 (tight junction protein 1): IEP PMID:19653339
- Tnf (tumor necrosis factor): IDA PMID:15942680
- Vdr (vitamin D receptor): susceptibility, ISO PMID:25910066

Further genes annotated to more specific terms (1):
- Ptger2 (prostaglandin E receptor 2)
